retinal macular dystrophy
Drosophila melanogaster, Alliance of Genome Resources disease annotations

A macular degeneration characterized by non-progression or slow progression and drusen-like deposits in varying degrees.

Identifier: DOID:0070438
Synonyms: MCDR
Parent terms: is a autosomal dominant disease; is a macular degeneration
Child terms with annotated genes: North Carolina macular dystrophy (1); retinal macular dystrophy 2 (2)
Evidence codes: IEA electronic annotation

Associated genes (2):
- CG9550 (uncharacterized protein): implicated via orthology, IEA based on Chst5 (Mmu)
- CG31637 (uncharacterized protein): implicated via orthology, IEA based on Chst5 (Mmu)

Further genes annotated to more specific terms (3):
CG45067, Prdm13, promL
